# cellular response to boron-containing substance deprivation

Organism: Arabidopsis thaliana
Source: Gene Ontology annotations
Aspect: biological process
Evidence codes: IMP mutant phenotype

Any process that results in a change in state or activity of a cell (in terms of movement, secretion, enzyme production, gene expression, etc.) as a result of deprivation of boron obtained from boron-containing substances.

Genes annotated directly (1):
- WRKY6 (WRKY family transcription factor): acts upstream of or within, IMP PMID:20059736

Identifier: GO:0080169
Synonyms: cellular response to boron deprivation; cellular response to boron starvation
Parent terms: is a cellular response to starvation; is a cellular response to chemical stress; is a cellular response to boron-containing substance levels
